GO term: cytidine metabolic process
Species: Saccharomyces cerevisiae S288C
Database: Gene Ontology annotations
Description: The chemical reactions and pathways involving cytidine, cytosine riboside, a widely distributed nucleoside.
Identifier: GO:0046087
Synonyms: cytidine metabolism
Parent terms: is a pyrimidine ribonucleoside metabolic process
Child terms with annotated genes: cytidine catabolic process (2)
Aspect: biological process
Evidence codes: IBA biological aspect of ancestor; IMP mutant phenotype

Genes annotated directly (1):
- FCY1 (cytosine deaminase): involved in, IMP PMID:10501935; IBA

Further genes annotated to more specific terms (2):
- URH1 (trifunctional uridine nucleosidase/nicotinamide riboside hydrolase/nicotinic acid riboside hydrolase)
- CDD1 (cytidine deaminase)
